NECAP1 (Homo sapiens): relations recorded in curated interaction databases

NECAP1 interacts with AHCY (IntAct) [PMID 28877994]; AMPH (HPRD) [PMID 17762867]; AP1B1 (IntAct/BioGRID) [PMID 32296183]; AP1G1 (BioGRID) [PMID 14665628, 14973137]; AP1M1 (BioGRID) [PMID 35271311]; AP1M2 (BioGRID) [PMID 26186194]; AP2A1 (BioGRID) [PMID 35271311]; AP2A2 (BioGRID) [PMID 35271311]; AP2B1 (BioGRID) [PMID 35271311]; AP2M1 (IntAct/BioGRID/HPRD) [PMID 17762867, 19380743, 26186194, 28514442, 33961781, 35271311]; AP2S1 (BioGRID) [PMID 35271311]; APOBEC3C (BioGRID) [PMID 35271311]; APP (BioGRID) [PMID 21832049]; ARHGAP21 (BioGRID) [PMID 35271311]; BAZ1B (BioGRID) [PMID 35271311]; BCAR1 (BioGRID) [PMID 33001583]; BIN1 (HPRD) [PMID 17762867]; CACTIN (BioGRID) [PMID 35271311]; CARHSP1 (BioGRID) [PMID 26344197]; CBX3 (BioGRID) [PMID 35271311]; CLTB (HPRD) [PMID 17762867]; CLTC (IntAct/BioGRID) [PMID 26496610]; CTTN (IntAct) [PMID 28877994]; DAB2 (HPRD) [PMID 17762867]; DAPK1 (IntAct/BioGRID) [PMID 29513927].
NECAP1 interacts with DENND1A (HPRD) [PMID 17762867]; DNAJC5 (IntAct/BioGRID) [PMID 29997244]; DVL2 (BioGRID) [PMID 36398662]; EPB41 (BioGRID) [PMID 35271311]; EPN1 (HPRD) [PMID 17762867]; EPS15 (BioGRID/HPRD) [PMID 17762867, 19380743]; GTSE1 (IntAct/BioGRID) [PMID 26496610]; H1-0 (BioGRID) [PMID 35271311]; H1-10 (BioGRID) [PMID 35271311]; H1-2 (BioGRID) [PMID 35271311]; H1-3 (BioGRID) [PMID 35271311]; H2AC14 (BioGRID) [PMID 35271311]; H2AC18 (BioGRID) [PMID 35271311]; H2AC19 (BioGRID) [PMID 35271311]; H2AZ1 (BioGRID) [PMID 35271311]; H2BC26 (BioGRID) [PMID 35271311]; H2BC5 (BioGRID) [PMID 35271311]; H3C13 (BioGRID) [PMID 35271311]; H3C14 (BioGRID) [PMID 35271311]; H3C15 (BioGRID) [PMID 35271311]; H4C1 (BioGRID) [PMID 35271311]; H4C11 (BioGRID) [PMID 35271311]; H4C12 (BioGRID) [PMID 35271311]; H4C13 (BioGRID) [PMID 35271311]; H4C14 (BioGRID) [PMID 35271311].
NECAP1 interacts with H4C15 (BioGRID) [PMID 35271311]; H4C16 (BioGRID) [PMID 35271311]; H4C2 (BioGRID) [PMID 35271311]; H4C3 (BioGRID) [PMID 35271311]; H4C4 (BioGRID) [PMID 35271311]; H4C5 (BioGRID) [PMID 35271311]; H4C6 (BioGRID) [PMID 35271311]; H4C8 (BioGRID) [PMID 35271311]; H4C9 (BioGRID) [PMID 35271311]; HIP1 (HPRD) [PMID 17762867]; HNF4A (BIND) [PMID 14988562]; KAT7 (BioGRID) [PMID 35271311]; KHDC4 (BioGRID) [PMID 26344197]; KIF22 (BioGRID) [PMID 35271311]; LCMT1 (BioGRID) [PMID 26344197]; MACROH2A1 (BioGRID) [PMID 35271311]; MACROH2A2 (BioGRID) [PMID 35271311]; MAPT (IntAct) [PMID 35063084]; MCM4 (BioGRID) [PMID 35271311]; MDC1 (BioGRID) [PMID 35271311]; MOB1B (BioGRID) [PMID 35831314]; MPI (BioGRID) [PMID 26344197]; MRE11 (BioGRID) [PMID 35271311]; NAPA (IntAct) [PMID 28877994]; NAPG (IntAct) [PMID 28877994].
NECAP1 interacts with NECAP2 (IntAct/BioGRID) [PMID 26186194, 28514442, 33961781]; NSD2 (BioGRID) [PMID 35271311]; NUMA1 (BioGRID) [PMID 35271311]; PARP1 (BioGRID) [PMID 35271311]; PHGDH (IntAct/BioGRID) [PMID 26344197, 28877994]; PHIP (BioGRID) [PMID 35271311]; PITPNA (BioGRID) [PMID 26344197]; PLEKHA7 (IntAct) [PMID 28877994]; RAB4B (IntAct/BioGRID) [PMID 26496610]; RAD50 (BioGRID) [PMID 35271311]; RECQL4 (BioGRID) [PMID 29229926]; REL (BioGRID) [PMID 25416956]; RIF1 (BioGRID) [PMID 35271311]; RPN1 (IntAct) [PMID 28877994]; RPRD1B (IntAct) [PMID 28877994]; RPS27A (BioGRID) [PMID 35271311]; RPSA (IntAct) [PMID 28877994]; RRBP1 (IntAct) [PMID 28877994]; RSPRY1 (IntAct) [PMID 28877994]; SAFB (IntAct) [PMID 28877994]; SDC4 (IntAct) [PMID 28877994]; SEC13 (IntAct) [PMID 28877994]; SEC23A (IntAct) [PMID 28877994]; SEC23B (IntAct) [PMID 28877994]; SEC24C (IntAct) [PMID 28877994].
NECAP1 interacts with SEH1L (IntAct) [PMID 28877994]; SEMA7A (IntAct) [PMID 28877994]; SEPHS1 (IntAct) [PMID 28877994]; SEPTIN2 (IntAct) [PMID 28877994]; SEPTIN7 (IntAct) [PMID 28877994]; SERPINH1 (IntAct) [PMID 28877994]; SET (IntAct) [PMID 28877994]; SETD1A (IntAct) [PMID 28877994]; SF1 (IntAct) [PMID 28877994]; SFPQ (IntAct) [PMID 28877994]; SGF29 (IntAct) [PMID 28877994]; SGTA (IntAct) [PMID 28877994]; SH3GL1 (IntAct) [PMID 28877994]; SH3KBP1 (IntAct) [PMID 28877994]; SHKBP1 (IntAct) [PMID 28877994]; SIPA1L3 (IntAct) [PMID 28877994]; SLBP (IntAct) [PMID 28877994]; SMARCA1 (BioGRID) [PMID 35271311]; SMARCA5 (BioGRID) [PMID 35271311]; SMN1 (IntAct) [PMID 28877994]; SMN2 (IntAct) [PMID 28877994]; SMTN (IntAct) [PMID 28877994]; SNAP91 (HPRD) [PMID 17762867]; SNRNP70 (IntAct) [PMID 28877994]; SNW1 (IntAct) [PMID 28877994].
NECAP1 interacts with SNX9 (IntAct) [PMID 28877994]; SORBS1 (IntAct) [PMID 28877994]; SORBS2 (IntAct) [PMID 28877994]; SPATA1 (IntAct/BioGRID) [PMID 28514442]; SPINT1 (IntAct) [PMID 28877994]; SPTAN1 (IntAct) [PMID 28877994]; SPTBN1 (IntAct) [PMID 28877994]; SQSTM1 (IntAct) [PMID 28877994]; SRC (IntAct) [PMID 28877994]; SRRM2 (IntAct) [PMID 28877994]; SRRT (IntAct) [PMID 28877994]; SSR1 (IntAct) [PMID 28877994]; STAU1 (BioGRID) [PMID 36232890]; STOML2 (IntAct) [PMID 28877994]; STON2 (IntAct) [PMID 28877994]; SUZ12 (BioGRID) [PMID 35271311]; SYNJ1 (HPRD) [PMID 17762867]; TMUB1 (BioGRID) [PMID 35271311]; TOP2A (BioGRID) [PMID 35271311]; TOP2B (BioGRID) [PMID 35271311]; UFC1 (BioGRID) [PMID 26344197].